Organism: Saccharomyces cerevisiae S288C
Source: Saccharomyces Genome Database phenotype annotations

Genes whose perturbation gives this phenotype (2):
- DUR3 (Dur3p): overexpression, classical genetics PMID:17218313
- SAM3 (bifunctional polyamine/amino acid permease SAM3): overexpression, classical genetics PMID:17218313

Phenotype: nutrient uptake: increased (putrescine)
Parent terms: is a nutrient uptake: increased
